Organism: Drosophila melanogaster
Source: FlyBase phenotype annotations (phenotypic class, or the anatomical structure affected)

Genes whose perturbation gives this phenotype (4):
- klar (klarsicht): klar<Δ1-18> (embryonic stage 16) PMID:22927463
- koi (klaroid): koi<84> (embryonic stage 16) PMID:22927463
- dpp (decapentaplegic): dpp<d14> PMID:17507674
- numb (numb): numb<S52F> PMID:16139215; numb<15> PMID:16139215

Further genes annotated to more specific terms (2):
Dr insc

Phenotype: muscle cell of A1-7 dorsal oblique muscle 1
Any muscle cell (FBbt:00005074) that is part of some A1-7 dorsal oblique muscle 1 (FBbt:00058437).
Identifier: FBbt:00000609
Synonyms: A1-7 deo4 cell; A1-7 DO1 cell; muscle cell of A1-7 dorsal external oblique 4
Parent terms: is a A1-7 dorsal oblique muscle cell; is a muscle cell of dorsal oblique muscle 1; part of A1-7 dorsal oblique muscle 1
Child terms with annotated genes: muscle cell of abdominal 1 dorsal oblique muscle 1 (3); muscle cell of abdominal 2 dorsal oblique muscle 1 (3); muscle cell of abdominal 3 dorsal oblique muscle 1 (3); muscle cell of abdominal 4 dorsal oblique muscle 1 (3); muscle cell of abdominal 5 dorsal oblique muscle 1 (3); muscle cell of abdominal 6 dorsal oblique muscle 1 (3); muscle cell of abdominal 7 dorsal oblique muscle 1 (3)
